MYC (Homo sapiens): relations recorded in curated interaction databases (part 2 of 6)

MYC interacts with CXXC1 (BIND/IntAct/BioGRID) [PMID 12808131, 29467282, 35140242]; CYB561D2 (BIND) [PMID 12808131]; CYBA (BIND/IntAct) [PMID 12808131, 21150319]; CYC1 (IntAct/BioGRID) [PMID 21150319]; CYCS (BioGRID) [PMID 35013218, 36424410]; CYFIP1 (BioGRID) [PMID 29467282]; CYP2U1 (IntAct) [PMID 21150319]; CYP51A1 (BioGRID) [PMID 36424410]; CYTH2 (BIND) [PMID 12808131]; CYTIP (BIND) [PMID 12808131]; DACH1 (BioGRID) [PMID 28205554]; DACT1 (IntAct) [PMID 21150319]; DAP3 (BIND/BioGRID) [PMID 12808131, 35013218]; DARS1 (BioGRID) [PMID 29467282]; DARS2 (BioGRID) [PMID 36424410]; DAXX (BIND/BioGRID) [PMID 12808131, 35013218, 36424410]; DAZAP1 (BioGRID) [PMID 35013218, 36424410]; DAZAP2 (IntAct) [PMID 27107014]; DBI (BIND) [PMID 12808131]; DBN1 (BioGRID) [PMID 35013218]; DBNL (BioGRID) [PMID 29467282]; DBP (BIND) [PMID 12808131]; DBT (BioGRID) [PMID 35013218]; DCAF1 (BioGRID) [PMID 29467282, 36424410]; DCAF11 (BIND) [PMID 12808131].
MYC interacts with DCAF13 (BioGRID) [PMID 29467282, 36424410]; DCAF7 (BioGRID) [PMID 30415952, 35013218, 36424410]; DCAF8 (BIND/BioGRID) [PMID 12808131, 26496610]; DCD (BioGRID) [PMID 29467282, 35013218, 36424410]; DCK (BioGRID) [PMID 29467282]; DCLK1 (IntAct/BioGRID) [PMID 20195357, 35013218]; DCN (BIND) [PMID 12857727]; DCP1A (BioGRID) [PMID 29467282]; DCTN1 (IntAct/BioGRID) [PMID 17353931, 29467282]; DCTN2 (BioGRID) [PMID 35013218]; DCTN3 (BIND) [PMID 12808131]; DCTN4 (BIND/BioGRID) [PMID 12808131, 29467282]; DCTPP1 (BioGRID) [PMID 35013218]; DDB1 (BIND/BioGRID) [PMID 12808131, 20551172, 29467282, 35013218, 36424410]; DDB2 (BIND) [PMID 15856024]; DDOST (BioGRID) [PMID 29467282]; DDX1 (BIND/IntAct/BioGRID) [PMID 12808131, 17314511, 29467282, 35013218, 36424410]; DDX10 (BIND/BioGRID) [PMID 12808131, 29467282, 30415952, 35013218, 36424410]; DDX11 (BIND) [PMID 12857727]; DDX17 (BIND/IntAct/BioGRID) [PMID 12808131, 21150319, 29467282, 35013218, 36424410]; DDX18 (BIND/BioGRID) [PMID 15780936, 29467282, 30415952, 35013218, 36424410]; DDX19A (BioGRID) [PMID 29467282]; DDX20 (IntAct/BioGRID) [PMID 17314511, 17353931, 29467282]; DDX21 (BioGRID) [PMID 29467282, 30415952, 35013218, 36424410]; DDX23 (BioGRID) [PMID 29467282, 36424410].
MYC interacts with DDX24 (IntAct/BioGRID) [PMID 17353931, 21150319, 29467282, 30415952, 35013218, 36424410]; DDX27 (BioGRID) [PMID 29467282, 36424410]; DDX28 (BioGRID) [PMID 35013218]; DDX31 (BioGRID) [PMID 36424410]; DDX39A (BioGRID) [PMID 29467282]; DDX39B (BioGRID) [PMID 29467282, 35013218, 36424410]; DDX3X (BIND/IntAct/BioGRID) [PMID 12808131, 17314511, 35013218, 36424410]; DDX3Y (BIND) [PMID 15944709]; DDX41 (BIND/BioGRID) [PMID 12808131, 29467282, 35013218, 36424410]; DDX42 (BioGRID) [PMID 36424410]; DDX43 (BioGRID) [PMID 29467282]; DDX47 (IntAct/BioGRID) [PMID 21150319, 29467282, 35013218, 36424410]; DDX49 (BioGRID) [PMID 29467282, 30415952]; DDX5 (BIND/BioGRID) [PMID 12808131, 29467282, 35013218, 35604033, 36424410]; DDX50 (BioGRID) [PMID 29467282, 36424410]; DDX51 (IntAct/BioGRID) [PMID 21150319, 29467282, 36424410]; DDX52 (IntAct/BioGRID) [PMID 17314511, 29467282, 30415952, 36424410]; DDX54 (BioGRID) [PMID 29467282, 35013218, 36424410]; DDX55 (BioGRID) [PMID 35013218]; DDX56 (BioGRID) [PMID 29467282, 36424410]; DDX6 (BioGRID) [PMID 29467282, 35013218, 36424410]; DDX60L (BioGRID) [PMID 29467282]; DECR1 (BioGRID) [PMID 29467282]; DEF6 (BIND) [PMID 12808131]; DEFA1 (BioGRID) [PMID 35013218].
MYC interacts with DEFA1B (BioGRID) [PMID 35013218]; DEGS1 (BIND) [PMID 12808131]; DEK (IntAct/BioGRID) [PMID 23071688, 35013218, 36424410]; DENND2B (BioGRID) [PMID 35013218]; DENND3 (IntAct) [PMID 21150319]; DENND4A (BioGRID) [PMID 32140074]; DENND6B (IntAct) [PMID 21150319]; DERL1 (BioGRID) [PMID 36424410]; DGCR6 (BIND) [PMID 12808131]; DGCR8 (BioGRID) [PMID 36424410]; DGKD (BioGRID) [PMID 29467282]; DHRS2 (BioGRID) [PMID 29467282]; DHX15 (IntAct/BioGRID) [PMID 17314511, 29467282, 35013218, 36424410]; DHX16 (BioGRID) [PMID 29467282]; DHX29 (BioGRID) [PMID 29467282, 35013218]; DHX30 (BioGRID) [PMID 29467282, 35013218, 36424410]; DHX33 (BioGRID) [PMID 29467282, 36424410]; DHX34 (BioGRID) [PMID 29467282]; DHX36 (BioGRID) [PMID 29467282, 35013218, 36424410]; DHX37 (IntAct/BioGRID) [PMID 17353931, 29467282, 35013218, 36424410]; DHX38 (BioGRID) [PMID 29467282, 36424410]; DHX40 (BioGRID) [PMID 29467282, 36424410]; DHX57 (BioGRID) [PMID 29467282]; DHX58 (IntAct) [PMID 21150319]; DHX9 (BioGRID) [PMID 29467282, 35013218, 36424410].
MYC interacts with DIABLO (BIND) [PMID 12808131]; DIAPH1 (BioGRID) [PMID 29467282]; DIAPH3 (IntAct) [PMID 17353931]; DIDO1 (BioGRID) [PMID 30415952, 36424410]; DIMT1 (IntAct/BioGRID) [PMID 17314511, 29467282, 35013218]; DIP2B (IntAct) [PMID 21150319]; DIRAS2 (IntAct) [PMID 21150319]; DIS3 (BioGRID) [PMID 29467282, 36424410]; DIS3L2 (BioGRID) [PMID 29467282]; DKC1 (BioGRID) [PMID 29467282, 30415952, 35013218, 36424410]; DKK1 (BIND) [PMID 12808131]; DLAT (BioGRID) [PMID 29467282, 36424410, 36708875]; DLG2 (BIND) [PMID 15856024]; DLGAP1 (BioGRID) [PMID 35013218]; DLGAP5 (BioGRID) [PMID 29467282, 36424410]; DLST (BioGRID) [PMID 29467282]; DMAC2L (BIND) [PMID 12808131]; DMAP1 (BIND/IntAct/BioGRID) [PMID 12808131, 20946988, 30415952, 35140242, 36424410]; DMTF1 (BIND/IntAct) [PMID 12808131, 35044719]; DMTN (BioGRID) [PMID 35013218]; DNAAF5 (IntAct) [PMID 17353931]; DNAH8 (IntAct) [PMID 21150319]; DNAI1 (BIND) [PMID 12808131]; DNAJA1 (BioGRID) [PMID 29467282, 35013218, 36424410]; DNAJA2 (BIND/IntAct/BioGRID) [PMID 12808131, 17314511, 29467282, 36424410].
MYC interacts with DNAJA3 (IntAct/BioGRID) [PMID 17314511, 29467282, 35013218]; DNAJB1 (BioGRID) [PMID 36424410]; DNAJB11 (IntAct/BioGRID) [PMID 21150319, 29467282, 35013218]; DNAJB12 (IntAct/BioGRID) [PMID 21150319]; DNAJB4 (BioGRID) [PMID 35013218]; DNAJB6 (IntAct/BioGRID) [PMID 17314511, 29467282]; DNAJC10 (BioGRID) [PMID 35013218]; DNAJC13 (BioGRID) [PMID 29467282]; DNAJC17 (BioGRID) [PMID 35013218]; DNAJC7 (BioGRID) [PMID 36424410]; DNAJC8 (BioGRID) [PMID 35013218]; DNAJC9 (BioGRID) [PMID 35013218, 36424410]; DNM2 (IntAct) [PMID 17353931]; DNMT1 (BioGRID) [PMID 29467282, 30415952, 36424410]; DNMT3A (BIND/BioGRID/HPRD) [PMID 15616584, 19786833]; DNTT (BioGRID) [PMID 32140074]; DNTTIP1 (BioGRID) [PMID 36424410]; DNTTIP2 (BioGRID) [PMID 29467282, 30415952, 36424410]; DOCK10 (BioGRID) [PMID 29467282]; DOCK7 (IntAct/BioGRID) [PMID 21150319, 35013218]; DPAGT1 (BIND) [PMID 12808131]; DPF1 (BioGRID) [PMID 35013218]; DPF2 (BioGRID) [PMID 29467282, 35013218]; DPF3 (BioGRID) [PMID 35013218]; DPM1 (BIND/IntAct/BioGRID) [PMID 12808131, 17314511, 21150319, 29467282].
MYC interacts with DPM2 (BIND) [PMID 12808131]; DPT (BioGRID) [PMID 35013218]; DPY30 (BioGRID) [PMID 35013218]; DPYSL2 (BioGRID) [PMID 29467282]; DPYSL3 (BIND/BioGRID) [PMID 12808131, 35013218]; DR1 (IntAct) [PMID 32814053]; DRG1 (BIND/BioGRID) [PMID 12808131, 35013218]; DSC1 (BioGRID) [PMID 29467282, 35013218, 36424410]; DSC3 (BioGRID) [PMID 29467282]; DSG1 (BioGRID) [PMID 29467282, 35013218, 36424410]; DSG2 (BioGRID) [PMID 35013218]; DSP (IntAct/BioGRID) [PMID 17353931, 29467282, 35013218, 36424410]; DST (BioGRID) [PMID 29467282, 35013218]; DSTN (BioGRID) [PMID 29467282, 35013218]; DUOX1 (BIND) [PMID 12808131]; DUS2 (BioGRID) [PMID 36424410]; DUS3L (BioGRID) [PMID 29467282]; DUSP1 (BIND) [PMID 15944709]; DUSP11 (BIND) [PMID 12808131]; DUSP15 (IntAct) [PMID 21150319]; DUT (BioGRID) [PMID 35013218, 36424410]; DVL2 (BIND) [PMID 12808131]; DYNC1H1 (IntAct/BioGRID) [PMID 17314511, 29467282]; DYNC1I2 (BioGRID) [PMID 29467282]; DYNC1LI1 (BIND/IntAct/BioGRID) [PMID 12808131, 21150319, 29467282].
MYC interacts with DYNC1LI2 (BioGRID) [PMID 35013218]; DYNLL1 (BioGRID) [PMID 35013218]; DYNLL2 (BioGRID) [PMID 35013218]; DYNLRB1 (IntAct/BioGRID) [PMID 21150319, 35013218]; E2F1 (BIND/BioGRID) [PMID 7892279, 11799067, 12629508, 15706352, 32140074]; E2F2 (BIND) [PMID 15706352]; E2F3 (BIND/BioGRID) [PMID 15706352, 30415952]; E2F4 (BIND) [PMID 7892279, 11799067, 12629508, 15525513, 15706352, 15782160]; E2F5 (BIND) [PMID 7892279]; E2F6 (IntAct/BioGRID) [PMID 30415952, 35140242]; EBAG9 (BIND) [PMID 15856024]; EBNA1BP2 (BioGRID) [PMID 29467282, 35013218, 36424410]; ECH1 (BioGRID) [PMID 29467282]; ECI2 (BioGRID) [PMID 35013218]; ECM1 (BioGRID) [PMID 29467282]; ECSIT (IntAct/BioGRID) [PMID 21150319]; ECT2 (IntAct/BioGRID) [PMID 17353931, 29467282, 36424410]; EDIL3 (BioGRID) [PMID 35013218]; EEA1 (BIND) [PMID 12808131]; EED (BioGRID) [PMID 35013218]; EEF1A1 (BIND/BioGRID) [PMID 15856024, 35013218]; EEF1A2 (BioGRID) [PMID 36424410]; EEF1B2 (BioGRID) [PMID 29467282]; EEF1D (BioGRID) [PMID 29467282, 36424410]; EEF1E1 (BIND) [PMID 12808131].
MYC interacts with EEF1G (IntAct/BioGRID) [PMID 17314511, 21150319, 29467282, 36424410]; EEF2 (BioGRID) [PMID 29467282, 35013218, 36424410]; EFHD1 (BioGRID) [PMID 35013218]; EFHD2 (BioGRID) [PMID 35013218]; EFNB1 (IntAct/BioGRID) [PMID 21988832]; EFTUD2 (BIND/IntAct/BioGRID) [PMID 12808131, 17314511, 17353931, 29467282, 30415952, 35013218 and 1 more]; EGR1 (BIND) [PMID 15944709]; EHD1 (BIND/BioGRID) [PMID 15856024, 29467282]; EHD3 (BIND) [PMID 12808131, 15780936]; EHD4 (BioGRID) [PMID 29467282]; EHHADH (IntAct) [PMID 21150319]; EIF1AX (BioGRID) [PMID 35013218]; EIF2A (BioGRID) [PMID 29467282, 35013218]; EIF2AK2 (BioGRID) [PMID 29467282, 35013218, 36424410]; EIF2B3 (BioGRID) [PMID 29467282]; EIF2B4 (BioGRID) [PMID 29467282]; EIF2B5 (BioGRID) [PMID 29467282]; EIF2D (BioGRID) [PMID 29467282]; EIF2S1 (BIND/BioGRID) [PMID 12808131, 29467282, 36424410]; EIF2S2 (BioGRID) [PMID 29467282, 35013218]; EIF2S3 (BIND/BioGRID) [PMID 12808131, 35013218, 36424410]; EIF3A (BioGRID) [PMID 29467282, 36424410]; EIF3B (BioGRID) [PMID 29467282, 35013218]; EIF3C (BioGRID) [PMID 36424410]; EIF3D (BioGRID) [PMID 29467282, 36424410].
MYC interacts with EIF3E (IntAct/BioGRID) [PMID 17314511, 29467282, 35013218, 36424410]; EIF3F (BioGRID) [PMID 29467282, 36424410]; EIF3G (BioGRID) [PMID 35013218]; EIF3H (BioGRID) [PMID 36424410]; EIF3I (BIND/IntAct/BioGRID) [PMID 12808131, 17314511, 29467282]; EIF3K (BIND) [PMID 12808131]; EIF3L (BioGRID) [PMID 29467282]; EIF3M (BioGRID) [PMID 29467282, 35013218, 36424410]; EIF4A1 (IntAct/BioGRID) [PMID 17314511, 29467282, 35013218, 36424410]; EIF4A3 (BioGRID) [PMID 29467282, 35013218, 36424410]; EIF4B (BioGRID) [PMID 36424410]; EIF4E2 (BIND) [PMID 12808131]; EIF4EBP2 (BIND) [PMID 12808131]; EIF4ENIF1 (IntAct/BioGRID) [PMID 17314511]; EIF4G1 (BioGRID) [PMID 29467282, 35013218]; EIF4G2 (BioGRID) [PMID 29467282]; EIF4H (BIND/BioGRID) [PMID 12808131, 29467282]; EIF5A (BioGRID) [PMID 35013218]; EIF5A2 (BioGRID) [PMID 36424410]; EIF5B (BioGRID) [PMID 29467282]; EIF6 (BioGRID) [PMID 29467282]; ELAC2 (BioGRID) [PMID 29467282, 30415952]; ELAVL1 (BioGRID) [PMID 19322201, 29467282, 35013218, 36424410]; ELAVL2 (BioGRID) [PMID 35013218]; ELAVL4 (BioGRID) [PMID 35013218].
MYC interacts with ELF1 (BioGRID) [PMID 30415952]; ELF2 (BioGRID) [PMID 30415952, 35013218]; ELF3 (BioGRID/HPRD) [PMID 1651323]; ELFN1 (IntAct) [PMID 21150319]; ELL (BIND) [PMID 12808131]; ELOA (BIND/BioGRID) [PMID 12808131, 30415952, 35013218, 36424410]; ELOB (BioGRID) [PMID 32140074, 35013218]; ELOVL1 (BIND) [PMID 12808131]; ELP1 (IntAct/BioGRID) [PMID 17314511, 29467282]; ELP3 (BioGRID) [PMID 29467282]; EMC8 (BIND) [PMID 12808131]; EMD (BIND/BioGRID) [PMID 12808131, 29467282, 36424410]; EMG1 (BioGRID) [PMID 36424410]; EMILIN2 (BIND) [PMID 15856024]; EML4 (BioGRID) [PMID 29467282]; EMSY (IntAct/BioGRID) [PMID 30415952, 35140242]; ENO1 (BioGRID) [PMID 29467282, 35013218, 36424410]; ENO2 (BIND) [PMID 12808131, 12857727]; ENOPH1 (BIND) [PMID 12808131]; ENOSF1 (BioGRID) [PMID 35013218]; ENPP2 (BIND) [PMID 15856024]; ENTPD7 (BIND) [PMID 12808131]; ENY2 (BioGRID) [PMID 30415952, 35013218]; EP300 (IntAct/BioGRID/HPRD) [PMID 12776737, 15616592, 16126174, 16287840, 17157259, 32140074 and 1 more]; EP400 (IntAct/DIP/BioGRID/HPRD) [PMID 11509179, 17314511, 18413597, 20946988, 21150319, 29467282 and 3 more].
MYC interacts with EPB41L2 (BioGRID) [PMID 29467282]; EPB41L3 (BioGRID) [PMID 29467282, 35013218]; EPB41L5 (BioGRID) [PMID 29467282, 35013218]; EPC1 (BIND/IntAct/BioGRID) [PMID 12808131, 20946988, 21150319, 30415952, 35140242]; EPC2 (IntAct/BioGRID) [PMID 20946988, 30415952, 35140242]; EPHA2 (BioGRID) [PMID 28205554]; EPHB6 (BioGRID) [PMID 36424410]; EPM2A (BIND) [PMID 12808131]; EPPK1 (IntAct) [PMID 17353931]; EPRS1 (BioGRID) [PMID 29467282]; ERAL1 (BioGRID) [PMID 29467282, 35013218]; ERBB2 (BIND/BioGRID) [PMID 15380516, 28205554]; ERBIN (IntAct/BioGRID) [PMID 21150319, 29467282, 36424410]; ERC1 (BIND/IntAct/BioGRID) [PMID 12857727, 21150319]; ERCC2 (BioGRID) [PMID 33381997]; ERCC3 (BIND/IntAct/BioGRID) [PMID 15780936, 17314511, 29467282, 33381997]; ERCC6 (BIND/BioGRID) [PMID 12808131, 29467282]; ERCC8 (BIND) [PMID 15944709]; ERH (BioGRID) [PMID 29467282, 35013218, 36424410]; ERI1 (BioGRID) [PMID 29467282, 35013218]; ERLIN1 (BIND/BioGRID) [PMID 12808131, 29467282, 36424410]; ERO1A (BIND) [PMID 12808131]; ERO1B (BIND) [PMID 12808131]; ERP29 (BioGRID) [PMID 29467282, 36424410]; ERP44 (IntAct) [PMID 21150319].
MYC interacts with ESF1 (BioGRID) [PMID 29467282, 35013218, 36424410]; ESR1 (BIND/BioGRID) [PMID 15808510, 16455494]; ESS2 (BioGRID) [PMID 30415952, 36424410]; ESYT1 (BioGRID) [PMID 29467282, 36424410]; ETF1 (BIND/BioGRID) [PMID 12808131, 36424410]; ETFA (BIND/IntAct/BioGRID) [PMID 12808131, 17314511]; ETV3 (IntAct/BioGRID) [PMID 21150319]; ETV6 (IntAct/BioGRID) [PMID 21150319, 35013218]; EVI5 (BioGRID) [PMID 32047362]; EWSR1 (BioGRID) [PMID 35013218, 36424410]; EXO1 (BIND) [PMID 12808131]; EXOC1 (IntAct/BioGRID) [PMID 17353931, 29467282]; EXOC2 (BioGRID) [PMID 29467282]; EXOC3 (IntAct/BioGRID) [PMID 17353931, 29467282]; EXOC4 (IntAct/BioGRID) [PMID 17353931, 29467282]; EXOSC1 (IntAct) [PMID 21150319]; EXOSC10 (BioGRID) [PMID 29467282, 30415952, 36424410]; EXOSC2 (BioGRID) [PMID 36424410]; EXOSC3 (BioGRID) [PMID 29467282, 36424410]; EXOSC6 (BioGRID) [PMID 36424410]; EXOSC7 (BioGRID) [PMID 36424410]; EXOSC9 (BioGRID) [PMID 36424410]; EXPH5 (IntAct) [PMID 21150319]; EXT1 (BIND) [PMID 15856024]; EYA1 (BioGRID) [PMID 27795300].
MYC interacts with EZH2 (IntAct/BioGRID) [PMID 23079660, 24771265, 35013218, 35210568]; EZHIP (BioGRID) [PMID 36424410]; EZR (BIND) [PMID 15856024]; F7 (BIND) [PMID 15944709]; FABP5 (BioGRID) [PMID 29467282]; FADS1 (BioGRID) [PMID 36424410]; FADS2 (BioGRID) [PMID 36424410]; FADS3 (BIND) [PMID 12808131]; FAF2 (IntAct/BioGRID) [PMID 21150319, 29467282]; FAM117B (IntAct) [PMID 21150319]; FAM120A (BioGRID) [PMID 29467282, 35013218]; FAM120B (BioGRID) [PMID 29467282]; FAM120C (BioGRID) [PMID 35013218]; FAM133B (BioGRID) [PMID 35013218]; FAM168A (BioGRID) [PMID 35013218]; FAM32A (BioGRID) [PMID 30415952, 35013218]; FAM83H (BioGRID) [PMID 29467282]; FAM98A (BioGRID) [PMID 29467282, 35013218]; FAM98B (BioGRID) [PMID 35013218, 36424410]; FANCD2 (IntAct/BioGRID) [PMID 17314511, 24658369]; FANCF (BIND) [PMID 12808131]; FANCI (IntAct/BioGRID) [PMID 17353931, 29467282, 30415952, 36424410]; FANCM (IntAct) [PMID 21150319]; FAP (BioGRID) [PMID 35013218]; FAR1 (BioGRID) [PMID 29467282].
MYC interacts with FARSB (BioGRID) [PMID 29467282]; FASN (BioGRID) [PMID 29467282, 36424410]; FASTKD1 (IntAct) [PMID 21150319]; FASTKD2 (IntAct/BioGRID) [PMID 17353931, 29467282]; FASTKD5 (BioGRID) [PMID 35013218]; FAU (BioGRID) [PMID 29467282, 35013218, 36424410]; FBH1 (BioGRID) [PMID 35438057]; FBL (BIND/IntAct/BioGRID) [PMID 12808131, 17314511, 29467282, 35013218, 36424410]; FBLL1 (BioGRID) [PMID 36424410]; FBRS (BioGRID) [PMID 30415952]; FBRSL1 (BioGRID) [PMID 30415952]; FBXL16 (BioGRID) [PMID 32345600]; FBXL18 (BioGRID) [PMID 29467282]; FBXO22 (BioGRID) [PMID 29467282, 36424410]; FBXO31 (BioGRID) [PMID 34706096]; FBXO5 (BIND) [PMID 12808131]; FBXO8 (BioGRID) [PMID 20848231, 32796813]; FBXW7 (BIND/IntAct/BioGRID/HPRD) [PMID 15103331, 15150404, 15498494, 16023596, 17157259, 17314511 and 31 more]; FBXW8 (IntAct/BioGRID) [PMID 17314511]; FCRL5 (BioGRID) [PMID 32140074]; FDPS (BioGRID) [PMID 29467282]; FDXR (BioGRID) [PMID 36424410]; FEN1 (BioGRID) [PMID 29467282]; FERMT1 (BioGRID) [PMID 29467282]; FERMT2 (BioGRID) [PMID 29467282].
MYC interacts with FERMT3 (IntAct) [PMID 21150319]; FGF1 (BIND) [PMID 15944709]; FGF11 (BioGRID) [PMID 33961781]; FGF4 (BIND) [PMID 15856024]; FGFR1 (BIND) [PMID 15856024]; FGFR3 (IntAct) [PMID 32814053]; FGFR4 (BIND/BioGRID) [PMID 15944709, 28205554]; FHL2 (IntAct/BioGRID) [PMID 21150319, 29467282, 35013218]; FHOD1 (BioGRID) [PMID 29467282]; FILIP1L (BioGRID) [PMID 35013218]; FIP1L1 (BioGRID) [PMID 29467282, 30415952, 35013218, 36424410]; FKBP10 (BioGRID) [PMID 35013218]; FKBP11 (BIND) [PMID 12808131]; FKBP1A (BIND) [PMID 12808131]; FKBP2 (BIND) [PMID 12808131]; FKBP4 (BioGRID) [PMID 36424410]; FKBP9 (BioGRID) [PMID 35013218]; FLI1 (BIND) [PMID 15856024]; FLII (BioGRID) [PMID 29467282, 35013218]; FLNA (IntAct/BioGRID) [PMID 21150319, 29467282, 35013218, 36424410]; FLNB (BioGRID) [PMID 29467282, 35013218, 36424410]; FLNC (BioGRID) [PMID 29467282, 36424410]; FLOT2 (BIND/BioGRID) [PMID 12808131, 35013218]; FLRT1 (BIND) [PMID 15856024]; FLYWCH2 (BioGRID) [PMID 30415952].
MYC interacts with FMNL2 (BioGRID) [PMID 35013218]; FMR1 (BioGRID) [PMID 35013218]; FN1 (IntAct/BioGRID) [PMID 21150319, 29467282, 35013218]; FNDC3B (BioGRID) [PMID 29467282]; FOSL1 (BIND/IntAct/BioGRID) [PMID 15856024, 21150319]; FOSL2 (IntAct) [PMID 21150319]; FOXC2 (IntAct) [PMID 21150319]; FOXD1 (BIND) [PMID 15944709]; FOXK2 (BioGRID) [PMID 30415952, 35013218]; FOXM1 (BioGRID) [PMID 30415952]; FOXO3 (BIND/BioGRID) [PMID 15856024, 18393360]; FOXO6 (IntAct/BioGRID) [PMID 25609649]; FOXP1 (IntAct/BioGRID) [PMID 21150319]; FOXP4 (BIND) [PMID 15856024]; FOXR1 (IntAct/BioGRID) [PMID 25609649, 26186194, 28514442, 33961781]; FOXR2 (IntAct/BioGRID) [PMID 25609649, 26186194, 28514442, 33961781]; FRG1 (BioGRID) [PMID 35013218, 36424410]; FRMD6 (IntAct) [PMID 21150319]; FRMPD4 (IntAct) [PMID 21150319]; FRY (BIND) [PMID 12808131]; FSCN1 (BioGRID) [PMID 29467282]; FST (BIND) [PMID 15944709]; FTH1 (BioGRID) [PMID 35013218]; FTL (BioGRID) [PMID 35013218]; FTSJ1 (BIND) [PMID 12808131].
MYC interacts with FTSJ3 (BioGRID) [PMID 29467282, 30415952, 35013218, 36424410]; FUBP1 (BIND/BioGRID) [PMID 15502847, 29467282, 35013218, 36424410]; FUBP3 (BioGRID) [PMID 29467282, 35013218]; FUS (BioGRID) [PMID 30415952, 35013218, 36424410]; FXR1 (BioGRID) [PMID 29467282, 35013218]; FXR2 (BIND/BioGRID) [PMID 12808131, 35013218]; FYTTD1 (BioGRID) [PMID 35013218, 36424410]; FZD10 (IntAct) [PMID 21150319]; FZD5 (BIND) [PMID 12808131]; FZR1 (IntAct/BioGRID) [PMID 21150319, 28205554]; G3BP1 (BioGRID) [PMID 29467282, 35013218]; G3BP2 (BioGRID) [PMID 35013218]; G6PD (BioGRID) [PMID 29467282, 35013218]; GABARAP (BIND) [PMID 12808131]; GABPA (BIND/BioGRID) [PMID 12808131, 30415952]; GABRR1 (IntAct) [PMID 21150319]; GAD1 (BIND) [PMID 12808131]; GADD45GIP1 (BioGRID) [PMID 35013218]; GAK (BIND) [PMID 12808131]; GAL (BIND) [PMID 15856024]; GALC (BIND) [PMID 12808131]; GALK1 (BioGRID) [PMID 29467282]; GALNT10 (BIND) [PMID 15944709]; GALR3 (BioGRID) [PMID 20848231]; GANAB (IntAct/BioGRID) [PMID 17314511, 21150319].
MYC interacts with GAP43 (BioGRID) [PMID 35013218]; GAPDH (BIND/BioGRID) [PMID 12857727, 29467282, 35013218, 36424410]; GAR1 (BioGRID) [PMID 35013218, 36424410]; GARS1 (BioGRID) [PMID 29467282, 35013218, 36424410]; GART (BioGRID) [PMID 29467282]; GATAD1 (IntAct/BioGRID) [PMID 35140242]; GATAD2A (BioGRID) [PMID 29467282, 30415952]; GATAD2B (BioGRID) [PMID 30415952]; GATB (BIND) [PMID 12808131]; GCDH (IntAct/BioGRID) [PMID 17314511]; GCFC2 (BIND) [PMID 12808131]; GCHFR (BioGRID) [PMID 20848231]; GCLC (BIND) [PMID 12808131]; GCN1 (IntAct/BioGRID) [PMID 17314511, 17353931, 20936779, 29467282]; GDAP1 (BIND) [PMID 12808131]; GDE1 (BIND) [PMID 12808131]; GEMIN2 (BIND) [PMID 12808131]; GEMIN4 (BIND/IntAct/BioGRID) [PMID 12808131, 17353931, 29467282, 35013218]; GEMIN5 (BioGRID) [PMID 29467282]; GFM1 (BioGRID) [PMID 36424410]; GFPT1 (IntAct/BioGRID) [PMID 21150319, 29467282]; GFRA2 (BioGRID) [PMID 35013218]; GGCT (BioGRID) [PMID 29467282, 35013218]; GGH (BIND) [PMID 12808131]; GIGYF2 (IntAct) [PMID 20195357].
MYC interacts with GINS1 (BIND) [PMID 12808131]; GINS2 (BIND) [PMID 12808131]; GINS3 (BioGRID) [PMID 30415952]; GIPC1 (BioGRID) [PMID 35013218]; GJA1 (BIND) [PMID 15856024]; GJB1 (BIND) [PMID 12857727]; GLE1 (BioGRID) [PMID 35013218]; GLG1 (BioGRID) [PMID 35013218]; GLI3 (BioGRID) [PMID 34610962]; GLIPR2 (BioGRID) [PMID 35013218]; GLIS1 (BioGRID) [PMID 28205554]; GLIS2 (BioGRID) [PMID 28205554]; GLRA3 (BIND) [PMID 12808131]; GLRX (BIND) [PMID 15944709]; GLS (BioGRID) [PMID 29467282, 36424410]; GLT8D1 (BIND) [PMID 12808131]; GLUD2 (IntAct) [PMID 20195357]; GLUL (BIND) [PMID 12808131]; GLYR1 (BioGRID) [PMID 29467282, 35013218, 36424410]; GMDS (BIND) [PMID 12808131]; GMIP (BIND) [PMID 12808131]; GMNN (BioGRID) [PMID 30415952]; GMPPA (BIND) [PMID 15780936]; GMPPB (BioGRID) [PMID 29467282]; GMPS (BioGRID) [PMID 29467282].
MYC interacts with GNA12 (BIND) [PMID 12808131]; GNAI2 (BioGRID) [PMID 29467282, 35013218]; GNAI3 (BioGRID) [PMID 35013218]; GNAS (BioGRID) [PMID 35013218]; GNAT2 (BioGRID) [PMID 36424410]; GNB1 (BioGRID) [PMID 35013218, 36424410]; GNB1L (BIND) [PMID 12808131]; GNB2 (BioGRID) [PMID 29467282, 35013218]; GNB4 (BioGRID) [PMID 35013218]; GNE (BioGRID) [PMID 29467282]; GNG12 (BioGRID) [PMID 35013218]; GNG2 (BioGRID) [PMID 35013218]; GNL1 (BIND) [PMID 12808131]; GNL2 (BioGRID) [PMID 30415952, 35013218, 36424410]; GNL3 (IntAct/BioGRID) [PMID 17353931, 29467282, 30415952, 35013218, 36424410]; GNL3L (BioGRID) [PMID 29467282, 30415952, 36424410]; GNPAT (BIND) [PMID 12808131]; GNPNAT1 (BioGRID) [PMID 29467282]; GNS (BIND) [PMID 12808131]; GOLGA4 (BioGRID) [PMID 29467282]; GOLGA5 (BIND) [PMID 12808131]; GON7 (BioGRID) [PMID 35013218]; GOT2 (BioGRID) [PMID 29467282]; GPATCH4 (BioGRID) [PMID 29467282, 35013218]; GPATCH8 (BioGRID) [PMID 35013218, 36424410].
MYC interacts with GPC1 (BioGRID) [PMID 29467282]; GPD2 (BioGRID) [PMID 36424410]; GPI (BioGRID) [PMID 29467282]; GPN3 (BIND) [PMID 12808131]; GPR132 (BIND) [PMID 12808131]; GPR158 (IntAct) [PMID 21150319]; GPS2 (BioGRID) [PMID 35013218]; GPSM3 (BIND) [PMID 12808131]; GPX2 (IntAct/BioGRID) [PMID 21988832]; GPX8 (BioGRID) [PMID 29467282]; GRB2 (BioGRID) [PMID 35013218]; GRHL1 (IntAct) [PMID 35013237]; GRHPR (BioGRID) [PMID 29467282]; GRK4 (BIND) [PMID 12808131]; GRM1 (BioGRID) [PMID 28205554]; GRN (BioGRID) [PMID 35013218]; GRPEL1 (IntAct/BioGRID) [PMID 35013218, 35140242]; GRSF1 (BioGRID) [PMID 17967896, 29467282, 35013218]; GRWD1 (BioGRID) [PMID 30415952, 36424410]; GSDMA (BioGRID) [PMID 29467282]; GSE1 (BioGRID) [PMID 30415952]; GSG1 (BIND) [PMID 12857727]; GSK3A (BioGRID) [PMID 14563837]; GSK3B (IntAct/DIP/BioGRID/HPRD) [PMID 11877389, 14563837, 19131971, 20713710, 21150319, 29467282 and 2 more]; GSN (IntAct/BioGRID) [PMID 21179020, 32814053, 35013218].
MYC interacts with GSPT1 (BioGRID) [PMID 29467282, 35013218]; GSPT2 (BioGRID) [PMID 35013218]; GSTO1 (BIND) [PMID 12808131]; GSTP1 (BIND/BioGRID) [PMID 15856024, 29467282, 36424410]; GSTZ1 (BioGRID) [PMID 29467282]; GTF2A1 (BioGRID) [PMID 30415952]; GTF2B (IntAct) [PMID 32814053]; GTF2E2 (BIND) [PMID 15856024]; GTF2F1 (BioGRID/HPRD) [PMID 8755740, 30415952]; GTF2F2 (BioGRID) [PMID 30415952]; GTF2H1 (BIND/BioGRID) [PMID 15856024, 29467282, 36424410]; GTF2H2 (BioGRID) [PMID 36424410]; GTF2H2C (BioGRID) [PMID 36424410]; GTF2H2C_2 (BioGRID) [PMID 36424410]; GTF2H4 (BioGRID) [PMID 29467282]; GTF2I (IntAct/BioGRID/HPRD) [PMID 8377829, 17314511, 29467282, 30415952, 35013218, 36424410]; GTF3C1 (IntAct/BioGRID) [PMID 17314511, 29467282, 30415952, 36424410]; GTF3C2 (IntAct/BioGRID) [PMID 17314511, 29467282]; GTF3C3 (IntAct/BioGRID) [PMID 17314511, 17353931, 29467282, 30415952, 32814053, 36424410]; GTF3C4 (BIND/IntAct/BioGRID) [PMID 12808131, 17314511, 21150319, 29467282, 30415952, 35013218]; GTF3C5 (BIND/BioGRID) [PMID 12808131, 29467282, 30415952]; GTPBP1 (BioGRID) [PMID 35013218]; GTPBP10 (BioGRID) [PMID 35013218]; GTPBP4 (BioGRID) [PMID 29467282, 30415952, 35013218, 36424410]; GTSE1 (BioGRID) [PMID 30415952].
MYC interacts with GUF1 (BioGRID) [PMID 29467282]; GYPC (BIND) [PMID 15780936]; H1-0 (BioGRID) [PMID 29467282, 35013218]; H1-1 (IntAct/BioGRID) [PMID 21150319, 29467282]; H1-10 (BioGRID) [PMID 29467282, 35013218]; H1-2 (BioGRID) [PMID 29467282, 35013218, 36424410]; H1-4 (BioGRID) [PMID 35013218]; H1-5 (BioGRID) [PMID 29467282, 35013218]; H1-6 (BioGRID) [PMID 35013218]; H2AC11 (BIND/BioGRID) [PMID 12808131, 36424410]; H2AC13 (BIND/BioGRID) [PMID 12808131, 36424410]; H2AC14 (BIND) [PMID 12808131]; H2AC15 (BIND/BioGRID) [PMID 12808131, 36424410]; H2AC16 (BIND/BioGRID) [PMID 12808131, 36424410]; H2AC17 (BIND/BioGRID) [PMID 12808131, 36424410]; H2AC20 (BIND/BioGRID) [PMID 12808131, 35013218]; H2AC21 (BioGRID) [PMID 35013218]; H2AC4 (IntAct) [PMID 21150319]; H2AC6 (BIND) [PMID 12808131, 15856024]; H2AC8 (IntAct) [PMID 21150319]; H2AX (BIND) [PMID 12808131]; H2AZ1 (BIND/IntAct/BioGRID) [PMID 12808131, 21150319, 35271311]; H2AZ2 (BioGRID) [PMID 35013218, 36424410]; H2BC10 (BIND) [PMID 12808131]; H2BC11 (BIND) [PMID 12808131, 15856024].
MYC interacts with H2BC12L (BioGRID) [PMID 29467282]; H2BC13 (BIND/IntAct/BioGRID) [PMID 15856024, 17314511]; H2BC14 (BIND/IntAct) [PMID 12808131, 21150319]; H2BC15 (BIND/BioGRID) [PMID 12808131, 36424410]; H2BC17 (BIND) [PMID 12808131]; H2BC18 (BioGRID) [PMID 35013218]; H2BC21 (BIND/BioGRID) [PMID 12808131, 35013218]; H2BC4 (BIND) [PMID 12808131]; H2BC6 (BIND) [PMID 12808131]; H2BC7 (BIND) [PMID 12808131]; H2BC8 (BIND) [PMID 12808131]; H2BC9 (BIND) [PMID 12808131]; H3-3A (IntAct/BioGRID) [PMID 21150319, 32140074, 35013218]; H3-3B (IntAct/BioGRID) [PMID 21150319, 32140074, 35013218]; H3-4 (BioGRID) [PMID 32140074]; H3-7 (BioGRID) [PMID 29467282, 36424410]; H3C1 (IntAct) [PMID 21179020]; H3C10 (IntAct) [PMID 21179020]; H3C11 (IntAct) [PMID 21179020]; H3C12 (IntAct) [PMID 21179020]; H3C13 (BioGRID) [PMID 36424410]; H3C14 (BioGRID) [PMID 36424410]; H3C15 (BioGRID) [PMID 36424410]; H3C2 (IntAct) [PMID 21179020]; H3C3 (IntAct) [PMID 21179020].
MYC interacts with H3C4 (IntAct) [PMID 21179020]; H3C6 (IntAct) [PMID 21179020]; H3C7 (IntAct) [PMID 21179020]; H3C8 (IntAct) [PMID 21179020]; H4C1 (BIND/IntAct/BioGRID) [PMID 15765097, 23079660, 29467282, 30804502, 35013218, 36424410]; H4C11 (BIND/IntAct/BioGRID) [PMID 15765097, 23079660, 29467282, 30804502, 35013218, 36424410]; H4C12 (BIND/IntAct/BioGRID) [PMID 15765097, 23079660, 29467282, 30804502, 35013218, 36424410]; H4C13 (BIND/IntAct/BioGRID) [PMID 15765097, 23079660, 29467282, 30804502, 35013218, 36424410]; H4C14 (BIND/IntAct/BioGRID) [PMID 15765097, 23079660, 29467282, 30804502, 35013218, 36424410]; H4C15 (BIND/IntAct/BioGRID) [PMID 15765097, 23079660, 29467282, 30804502, 35013218, 36424410]; H4C16 (BIND/IntAct/BioGRID) [PMID 15765097, 23079660, 29467282, 30804502, 35013218, 36424410]; H4C2 (BIND/IntAct/BioGRID) [PMID 15765097, 23079660, 29467282, 30804502, 35013218, 36424410]; H4C3 (BIND/IntAct/BioGRID) [PMID 15765097, 23079660, 29467282, 30804502, 35013218, 36424410]; H4C4 (BIND/IntAct/BioGRID) [PMID 15765097, 23079660, 29467282, 30804502, 35013218, 36424410]; H4C5 (BIND/IntAct/BioGRID) [PMID 15765097, 23079660, 29467282, 30804502, 35013218, 36424410]; H4C6 (BIND/IntAct/BioGRID) [PMID 15765097, 23079660, 29467282, 30804502, 35013218, 36424410]; H4C8 (BIND/IntAct/BioGRID) [PMID 15765097, 23079660, 29467282, 30804502, 35013218, 36424410]; H4C9 (BIND/IntAct/BioGRID) [PMID 15765097, 23079660, 29467282, 30804502, 35013218, 36424410]; H6PD (BIND) [PMID 12808131]; HABP4 (BioGRID) [PMID 35013218]; HACD3 (BioGRID) [PMID 29467282]; HADHA (IntAct/BioGRID) [PMID 26496610, 29467282, 35013218, 35140242, 36424410]; HADHB (BIND/IntAct/BioGRID) [PMID 12808131, 17314511, 21150319, 26496610, 29467282, 35013218 and 1 more]; HARS1 (BIND/BioGRID) [PMID 12808131, 35013218]; HASPIN (IntAct/BioGRID) [PMID 17314511].
MYC interacts with HAT1 (BioGRID) [PMID 36424410]; HAVCR1 (BIND) [PMID 15944709]; HAX1 (BIND) [PMID 12808131]; HBA1 (BioGRID) [PMID 35013218]; HBA2 (BioGRID) [PMID 35013218]; HBB (BIND) [PMID 15856024]; HBD (BioGRID) [PMID 35013218]; HBE1 (BIND) [PMID 15856024]; HBP1 (BioGRID) [PMID 20008325]; HBS1L (BioGRID) [PMID 29467282]; HCFC1 (IntAct/BioGRID) [PMID 30415952, 31767764, 35013218, 35140242, 36424410, 36708875]; HCFC2 (BIND/IntAct) [PMID 12808131, 21150319]; HDAC1 (BIND/IntAct/BioGRID) [PMID 15674334, 17314511, 18003922, 18271930, 22286234, 24951594 and 3 more]; HDAC2 (IntAct/BioGRID) [PMID 17314511, 20195357, 22286234, 30415952, 36424410]; HDAC3 (BIND/IntAct/BioGRID) [PMID 15944709, 18483244, 22002311, 23079660, 31155734]; HDAC5 (BioGRID) [PMID 30415952]; HDAC6 (BIND/BioGRID) [PMID 12808131, 29467282]; HDAC7 (BIND) [PMID 12857727]; HDGF (BioGRID) [PMID 35013218, 36424410]; HDLBP (BioGRID) [PMID 29467282]; HEATR1 (IntAct/BioGRID) [PMID 17353931, 29467282, 36424410]; HEATR3 (IntAct) [PMID 17353931]; HEBP1 (BIND) [PMID 12808131]; HECTD3 (BioGRID) [PMID 35397617]; HECTD4 (BioGRID) [PMID 35013218].